Organism: Homo sapiens
Source: Enrichr library DisGeNET
Set type: genes associated with a disease
Resource: https://www.disgenet.org

Genes (78):
- ADGRE2 (adhesion G protein-coupled receptor E2)
- AJAP1 (adherens junctions associated protein 1)
- AKAP12 (A-kinase anchoring protein 12)
- AKT1 (AKT serine/threonine kinase 1)
- ALDH1A3 (aldehyde dehydrogenase 1 family member A3)
- ANGPT1 (angiopoietin 1)
- ANGPT2 (angiopoietin 2)
- ATM (ATM serine/threonine kinase)
- CASP8 (caspase 8)
- CDK2 (cyclin dependent kinase 2)
- CDKN2A (cyclin dependent kinase inhibitor 2A)
- CPEB1 (cytoplasmic polyadenylation element binding protein 1)
- CXCR3 (C-X-C motif chemokine receptor 3)
- DIRAS1 (DIRAS family GTPase 1)
- DKK3 (dickkopf Wnt signaling pathway inhibitor 3)
- DLL4 (delta like canonical Notch ligand 4)
- DUSP4 (dual specificity phosphatase 4)
- EGFR (epidermal growth factor receptor)
- EZH2 (enhancer of zeste 2 polycomb repressive complex 2 subunit)
- FGF2 (fibroblast growth factor 2)
- FN1 (fibronectin 1)
- FOCAD (focadhesin)
- GJA1 (gap junction protein alpha 1)
- HIF1A (hypoxia inducible factor 1 subunit alpha)
- IDH1 (isocitrate dehydrogenase (NADP(+)) 1)
- IDH2 (isocitrate dehydrogenase (NADP(+)) 2)
- IFNA1 (interferon alpha 1)
- IFNA13 (interferon alpha 13)
- IFNB1 (interferon beta 1)
- IGF2BP2 (insulin like growth factor 2 mRNA binding protein 2)
- IGFBP2 (insulin like growth factor binding protein 2)
- IL16 (interleukin 16)
- IMMP2L (inner mitochondrial membrane peptidase subunit 2)
- KDR (kinase insert domain receptor)
- KIT (KIT proto-oncogene, receptor tyrosine kinase)
- LHFPL3 (LHFPL tetraspan subfamily member 3)
- LINC01194 (long independently transcribed non-coding RNA 1194)
- LOC110806263
- MARK4 (microtubule affinity regulating kinase 4)
- MGMT (O-6-methylguanine-DNA methyltransferase)
- MIF (macrophage migration inhibitory factor)
- MIR200C (microRNA 200c)
- MIR21 (microRNA 21)
- MIR328 (microRNA 328)
- MIR93 (microRNA 93)
- MMP9 (matrix metallopeptidase 9)
- MXI1 (MAX interactor 1, dimerization protein)
- NDRG2 (NDRG family member 2)
- NES (nestin)
- OSM (oncostatin M)
- PARP3 (poly(ADP-ribose) polymerase family member 3)
- PDGFRA (platelet derived growth factor receptor alpha)
- PDPN (podoplanin)
- PFKFB4 (6-phosphofructo-2-kinase/fructose-2,6-biphosphatase 4)
- PIK3CA (phosphatidylinositol-4,5-bisphosphate 3-kinase catalytic subunit alpha)
- PIK3CB (phosphatidylinositol-4,5-bisphosphate 3-kinase catalytic subunit beta)
- PIK3CD (phosphatidylinositol-4,5-bisphosphate 3-kinase catalytic subunit delta)
- PIK3CG (phosphatidylinositol-4,5-bisphosphate 3-kinase catalytic subunit gamma)
- PLAAT4 (phospholipase A and acyltransferase 4)
- PPARA (peroxisome proliferator activated receptor alpha)
- PROM1 (prominin 1)
- PTEN (phosphatase and tensin homolog)
- PTGS1 (prostaglandin-endoperoxide synthase 1)
- PTGS2 (prostaglandin-endoperoxide synthase 2)
- RPS15 (ribosomal protein S15)
- RTEL1 (regulator of telomere elongation helicase 1)
- S100A4 (S100 calcium binding protein A4)
- SAI1 (suppression of anchorage independence 1)
- SOX21 (SRY-box transcription factor 21)
- SP1 (Sp1 transcription factor)
- SPPL3 (signal peptide peptidase like 3)
- SST (somatostatin)
- STAT3 (signal transducer and activator of transcription 3)
- TERT (telomerase reverse transcriptase)
- TNFRSF19 (TNF receptor superfamily member 19)
- TNFSF10 (TNF superfamily member 10)
- TP53 (tumor protein p53)
- TRBV20OR9-2 (T cell receptor beta variable 20/OR9-2 (non-functional))

Gene set: Glioblastoma, IDH-Wildtype
